Organism: Sus scrofa
Source: Gene Ontology annotations
Aspect: cellular component
Evidence codes: IBA biological aspect of ancestor; IEA electronic annotation

Genes annotated directly (4):
- JAM2 (junctional adhesion molecule 2): part of, IBA; IEA
- CTLA4 (cytotoxic T-lymphocyte associated protein 4): part of, IEA
- JAM3 (junctional adhesion molecule 3): part of, IBA; IEA
- CD28 (CD28 molecule): part of, IEA

Further genes annotated to more specific terms (37):
- A0A287B1P1
- COL27A1 (collagen type XXVII alpha 1 chain)
- EMILIN1 (elastin microfibril interfacer 1)
- EMILIN2 (elastin microfibril interfacer 2)
- EMILIN3 (elastin microfibril interfacer 3)
- ITGA1 (integrin subunit alpha 1)
- ITGA10 (integrin subunit alpha 10)
- ITGA11 (integrin subunit alpha 11)
- ITGA2 (integrin subunit alpha 2)
- ITGA2B (integrin subunit alpha 2b)
- ITGA3 (integrin subunit alpha 3)
- ITGA4 (integrin subunit alpha 4)
- ITGA5 (integrin subunit alpha 5)
- ITGA6 (integrin subunit alpha 6)
- ITGA7 (integrin subunit alpha 7)
- ITGA8 (integrin subunit alpha 8)
- ITGA9 (integrin subunit alpha 9)
- ITGAD (integrin subunit alpha D)
- ITGAE (integrin subunit alpha E)
- ITGAL (integrin subunit alpha L)
- ITGAM (integrin subunit alpha M)
- ITGAV (integrin subunit alpha V)
- ITGB1 (integrin subunit beta 1)
- ITGB2 (integrin subunit beta 2)
- ITGB3 (integrin subunit beta 3)
- ITGB4 (integrin subunit beta 4)
- ITGB5 (integrin subunit beta 5)
- ITGB6 (integrin subunit beta 6)
- ITGB7 (integrin subunit beta 7)
- ITGB8 (integrin subunit beta 8)
- ITGBL1 (integrin subunit beta like 1)
- MMRN1 (multimerin 1)
- PLAUR (plasminogen activator, urokinase receptor)
- TNC (tenascin C)
- TNN (tenascin N)
- TNR (tenascin R)
- VTN (vitronectin)

GO term: protein complex involved in cell adhesion
Any protein complex that is capable of carrying out some part of the process of cell adhesion to the cell matrix or to another cell.
Identifier: GO:0098636
Parent terms: is a protein-containing complex
Child terms with annotated genes: integrin complex (28); protein complex involved in cell-matrix adhesion (10)
